Organism: Mus musculus
Source: Gene Ontology annotations
Aspect: molecular function
Evidence codes: IBA biological aspect of ancestor; IDA direct assay; IEA electronic annotation; IMP mutant phenotype

Genes annotated directly (3):
- Fcer1a: enables, IMP PMID:8252632; IDA (occurs in mast cell) PMID:9000133
- Fcer1g: enables, IDA (occurs in mast cell) PMID:14764707; IMP (occurs in mast cell) PMID:14764707; IEA; IBA
- Fcgr4: enables, IDA PMID:17558411; IDA PMID:18949059

Further genes annotated to more specific terms (1):
Fcer2a

GO term: IgE receptor activity
Combining with an immunoglobulin of the IgE isotype via the Fc region, and transmitting the signal from one side of the membrane to the other to initiate a change in cell activity.
Identifier: GO:0019767
Parent terms: is a immunoglobulin receptor activity
Child terms with annotated genes: high-affinity IgE receptor activity (1); low-affinity IgE receptor activity (1)
